abnormal carotid artery origin
Mus musculus, Mouse Genome Informatics, Mammalian Phenotype annotations of single-gene genotypes

any anomaly in the location from which the carotid artery arises

Identifier: MP:0013978
Parent terms: is a abnormal carotid artery morphology

Genes whose perturbation gives this phenotype (1):
- Chtop (chromatin target of PRMT1): Chtop<tm1a(EUCOMM)Wtsi>/Chtop<tm1a(EUCOMM)Wtsi>
